Organism: Mus musculus
Source: Gene Ontology annotations
Aspect: biological process
Evidence codes: IEA electronic annotation; IMP mutant phenotype; ISO sequence orthology

Genes annotated directly (3):
- Comt (catechol-O-methyltransferase): acts upstream of or within, IMP PMID:17707921
- Tifab (TRAF-interacting protein with forkhead-associated domain, family member B): involved in, IEA; ISO
- Neurog1 (neurogenin 1): involved in, IEA; ISO

GO term: mastication
The process of biting and mashing food with the teeth prior to swallowing.
Identifier: GO:0071626
Synonyms: chewing
Parent terms: is a digestive system process
